Gene set: PMC2597730__F7
Species: Homo sapiens
Database: Harmonizome dataset PFOCR Pathway Figure Associations 2024
Description: Cascade between VEGFA, a direct target of BP1, and its downstream target genes in cell proliferation (Pathway Figure Optical Character Recognition, )
Study: PMC2597730
Link: https://pfocr.wikipathways.org/figures/PMC2597730__F7.html
Set type: pathway
Association: protein-pathway associations extracted from figures in published literature
Measurement: association by literature curation

Genes (16):
- AKAP1 (A-kinase anchoring protein 1)
- BPI (bactericidal permeability increasing protein)
- BRAF (B-Raf proto-oncogene, serine/threonine kinase)
- CGA (glycoprotein hormones, alpha polypeptide)
- CRH (corticotropin releasing hormone)
- ERBB3 (erb-b2 receptor tyrosine kinase 3)
- GRPR (gastrin releasing peptide receptor)
- ID1 (inhibitor of DNA binding 1)
- IRS2 (insulin receptor substrate 2)
- MB (myoglobin)
- NOS1 (nitric oxide synthase 1)
- PDPK1 (3-phosphoinositide dependent protein kinase 1)
- PER2 (period circadian regulator 2)
- PLAT (plasminogen activator, tissue type)
- SELP (selectin P)
- SMARCA4 (SWI/SNF related BAF chromatin remodeling complex subunit ATPase 4)
